Gene set: C10
Species: Homo sapiens
Database: Harmonizome dataset DepMap CRISPR Gene Dependency
Link: https://depmap.org/portal/cell_line/ACH-001454
Set type: cell line
Association: gene-cell line associations by sensitivity of cell line to gene knockdown
Measurement: relative cell proliferation

Genes (476):
TECTA, MYMK, PCBP3, TSPAN19, SERPINA9, STYK1, ANKRD61, SIRPB1, GDPGP1, OR6M1, OR1L8, AIRE, DNPEP, ABCG4, LALBA, SYNDIG1L, THY1, NMUR1, GRIK4, SLC30A3, CXCR5, AICDA, PLPP7, CLDN14, COL6A2,
TRIM29, TYR, MLF2, SLC6A18, CACNG5, HSPB2, ABHD12B, CLEC12B, H2BW1, VIL1, ASIC4, CNGA2, DSCAML1, PLXNB3, WNT10A, TSC22D3, TCL1B, LILRB5, KRT79, GABRQ, DBH, SPP2, HOXA2, KLRC1, EIF4E1B,
STK36, ACKR3, APOBEC3G, DRC12, PCSK7, ZNF75D, BARHL1, IFI27, SAXO4, SSR4, GLT6D1, SRPK3, PRND, ITGB2, IL1R2, BGN, FGF6, NEU2, CAMTA2, SERPINA3, SYT9, VSX2, PANX3, MFRP, TRPM2,
KCNC2, OR4F15, SH2D3C, OR1J4, TREX2, RND3, ALDH6A1, TCP10L, DPP3, CUX2, KIAA1755, PHLDB1, ANKS4B, MCAM, EML4, OR6T1, PRLH, MAGEA8, CAMK1G, FCN2, TGM3, TMEM31, SPNS3, C1QC, LRRC32,
CBL, PDLIM4, PRG3, TCEA3, GPR35, KAZN, PADI4, OTULINL, RIN3, OCM, GPR19, SLC4A3, SPARC, JHY, TSPEAR, VAV2, SLITRK4, RAB42, SPEG, CD40LG, PARM1, C5, SH3PXD2A, PRSS50, SLC8A2,
CLEC2A, EFS, FBN1, SYT7, RAB3IL1, SLC8A3, PRKAG3, OR6X1, VSTM1, KRT75, LAIR2, PIWIL3, KRABD1, KCNA1, WDR88, CHODL, SPACA7, SLC25A2, ISLR, TMEM79, SQLE, MAPK1IP1L, PRELP, OR51B4, CYP46A1,
FABP6, TRPM3, GABRA3, DCX, B4GALNT3, PIANP, CDC42BPB, DPF3, ACRBP, SLC6A19, PTPN7, SIK3, CRB2, GPR119, HFE, SLC24A1, HTR3B, FGF21, ACSM4, FTMT, SOX3, ACOX3, CD5, APOF, GRM3,
FGFBP2, ZNF536, OR1G1, EMP2, JCAD, CFAP161, KRTAP12-1, CRYGC, BSX, GPBAR1, COX8C, FAM13C, LMOD2, RNF224, STOM, NECTIN1, BCL2L14, GLYCTK, CD9, BPI, PPM1K, RSPO1, ZP2, HVCN1, CABP4,
SERPINF2, C11orf21, CCNJL, HEBP1, ATP2C2, PSTPIP1, ZNF775, KANK2, FCRL1, PRR30, TSPAN9, OR51I2, LRFN4, ADCY3, RHO, OR13D1, OR4D5, ADAMTS13, GRAMD1B, NLRP13, STOX2, SLC6A3, CD300A, KANK4, FMR1NB,
ASTL, PPP2R2C, P4HA3, CDHR1, TSHZ3, POFUT2, SCN11A, ALX1, HPCAL1, PPP2R2B, GLIPR1L1, PLEKHF1, PCK1, ECEL1, CD3D, CXorf66, ICOSLG, ITPRIPL1, AQP4, CDA, DGKG, ANKZF1, OR13C4, PDZD2, CASP7,
RHBDF2, SERPINB2, MLKL, PROX2, ZNF512, CLPS, TLR4, HGFAC, DNAI2, TCTN1, TAS2R60, NRIP2, UNC79, CYSRT1, PNMA6A, LDLRAD2, MAGEA11, MAGEA4, SARDH, FKBP8, PLEKHB1, LRRK1, P2RX1, OMP, OR52N4,
CFAP65, DIXDC1, ARMC12, RBCK1, TMC4, ZNF683, ILDR2, KLF17, UNC13C, TNFAIP6, STON2, BEST1, ACSL6, JAML, TBC1D13, SERPINA11, PLEK2, PAK3, GHSR, ANGEL1, IFT80, BPIFB4, CEP170B, JPH2, TIE1,
LTBR, CYP1A2, ZBTB43, DUSP29, KLRG1, EPS8L3, FFAR1, SV2C, SULT4A1, BIN3, QPRT, TSSK2, MARVELD2, ABCG5, ADRA1A, VWA3B, EFHD1, TRPC7, LRRC10, SOHLH1, DIO2, RADIL, GNB3, SLC39A11, GFRA3,
GPR6, SLC25A31, ZP1, VIPAS39, CFAP144, SOCS5, SORCS3, OCM2, SCN4B, DMRT3, CCDC81, ENTPD2, DES, ASB10, DGLUCY, LBP, FAM114A2, OR1L1, MRGPRE, LGI4, C11orf24, TNNT2, PCDHB5, GHRHR, PRRG3,
GABRE, G6PC1, CNGA3, OAF, DUSP21, PSME1, OXER1, MYO1A, IHH, SIAE, KLHDC4, SULT1C2, AK1, MFAP3L, KCTD1, PDZK1IP1, ELN, GRM8, LRRC61, GRIN2B, OR8B4, CHDH, PCDHGA6, STON1, ZIC3,
SLC7A4, HOXA1, OR6C4, SMOX, ATP2A3, TTC36, SPX, MMP28, EML1, CXCR6, IQCE, FCRL4, PLVAP, TMEM198, POU5F2, ANKRD33, RALYL, SLC52A1, UBE2QL1, NLRC4, FKBP9, TMEM138, SPATA3, MPPE1, H2BW2,
CAMKK2, DNMT3A, ATP6V1E2, KRT84, SLC30A2, RHOJ, HOXC6, ANO2, CYP4F3, OR1D5, IGFN1, TLK1, AOC1, IGSF1, POGK, RGL1, GTSE1, CCDC89, PTGS1, ZNF623, L1CAM, RPH3AL, GSN, EVA1C, ZNF599,
SIM2, C19orf67, TTC31, KCNE5, ITGA7, PASK, UNC5B, ADCK1, YWHAG, MTM1, SLCO1B1, AMBRA1, CD5L, MYOM1, ZBTB8B, CIDEC, OR1K1, NRP2, FBLIM1, RNF220, ZAP70, DCUN1D3, SUSD4, ART5, MPPED1,
CACNA1B, PIGR, OLFML3, ZBTB16, NKX2-5, HAPLN1, PLD2, SLITRK2, DAO, ARSF, TECTB, FITM1, ATP12A, NEU4, NUPR1, OR4D1, H1-7, NPHS2, KRT24, PKP2, OPRPN, TLDC2, ARMS2, UBE4A, STK32B,
EVC2
